GO term: T cell differentiation
Species: Bos taurus
Database: Gene Ontology annotations
Description: The process in which a precursor cell type acquires characteristics of a more mature T-cell. A T cell is a type of lymphocyte whose definin characteristic is the expression of a T cell receptor complex.
Identifier: GO:0030217
Synonyms: T lymphocyte differentiation; T-cell differentiation; T-lymphocyte differentiation
Parent terms: is a lymphocyte differentiation; is a T cell activation
Child terms with annotated genes: T cell differentiation involved in immune response (14); T cell lineage commitment (11); T cell differentiation in thymus (14); extrathymic T cell differentiation (1); gamma-delta T cell differentiation (1); T cell selection (19); cytotoxic T cell differentiation (1); regulatory T cell differentiation (4); alpha-beta T cell differentiation (29); exhausted T cell differentiation (5)
Aspect: biological process
Evidence codes: IEA electronic annotation; ISS sequence or structural similarity

Genes annotated directly (5):
- GPHR (G protein-coupled receptor 89A): involved in, ISS
- IKZF3 (IKAROS family zinc finger 3): involved in, ISS
- KIT (KIT proto-oncogene, receptor tyrosine kinase): involved in, ISS
- LEP (leptin): involved in, IEA; ISS
- LFNG (LFNG O-fucosylpeptide 3-beta-N-acetylglucosaminyltransferase): involved in, ISS; IEA

Genes annotated directly: involved in, IEA (9):
CD4, CHD7, LCK, LEPR, NFKBIZ, PRR7, PTPRC, RHOH, TRAF3IP2

Further genes annotated to more specific terms (50):
ADAM17, AIRE, ANXA1, ASCL2, ATF2, BATF, CD28, CD3D, CD3E, CD3G, CD8A, CTSV, EOMES, FADD, FOXP3, GLI3, GPR183, ICOS, IL10, IL12A, IL12B, IL21, IL6, IRF4, KMT2A,
LOC101905453, LOC504295, LY9, MR1, MTOR, MYB, PDP2, PTCRA, RABL3, RAG1, RHOA, RIPK3, RSAD2, SEMA4A, SHH, STAT3, TBK1, TBX21, TGFB1, THEMIS, TMEM98, TNFSF8, ZAP70, ZBTB46, ZFP36L2
